# LECANORIC ACID

Organism: Homo sapiens
Source: Probes & Drugs

Targets (9):
- ALDH1A1 (aldehyde dehydrogenase 1 family member A1): biochemical pActivity 4.55
- ALOX15 (arachidonate 15-lipoxygenase): biochemical pActivity 4.4
- AMPC: biochemical pActivity 4.3
- CYP3A4 (cytochrome P450 family 3 subfamily A member 4): biochemical pActivity 4.9
- HPGD (15-hydroxyprostaglandin dehydrogenase): biochemical pActivity 5.1
- HSD17B10 (hydroxysteroid 17-beta dehydrogenase 10): biochemical pActivity 4.4
- KMT2A (lysine methyltransferase 2A): biochemical pActivity 4.25
- MEN1 (menin 1): biochemical pActivity 4.25
- RORC (RAR related orphan receptor C): biochemical pActivity 4.95
